PRKCZ-AS1 (PRKCZ antisense RNA 1)
Homo sapiens, LncTarD

Negatively regulated targets (1):
- CD209 (CD209 molecule): Gastric cancer, JAK2/STAT3 signaling pathway(+); PMID 31766099
